microRNA set: GO0004298 threonine type endopeptidase activity
Species: Homo sapiens
Database: miEAA, miRWalk GO mature

microRNAs (33):
- hsa-miR-30e-5p
- hsa-miR-221-3p
- hsa-miR-106b-5p
- hsa-miR-18a-5p
- hsa-miR-346
- hsa-miR-107
- hsa-miR-10a-5p
- hsa-miR-615-3p
- hsa-let-7a-5p
- hsa-miR-378a-3p
- hsa-miR-92b-3p
- hsa-miR-186-5p
- hsa-miR-25-3p
- hsa-let-7c-5p
- hsa-miR-92a-3p
- hsa-miR-185-3p
- hsa-let-7e-5p
- hsa-miR-744-5p
- hsa-miR-193b-3p
- hsa-miR-324-5p
- hsa-miR-132-3p
- hsa-miR-1226-3p
- hsa-miR-26b-5p
- hsa-miR-18a-3p
- hsa-miR-29c-3p
- hsa-miR-99a-5p
- hsa-miR-423-3p
- hsa-miR-124-3p
- hsa-miR-142-3p
- hsa-miR-100-5p
- hsa-miR-191-5p
- hsa-miR-125b-5p
- hsa-miR-26a-5p
